# PD086113

Organism: Homo sapiens
Source: Probes & Drugs

Targets (14):
- CA1 (carbonic anhydrase 1): biochemical pActivity 7.11
- CA12 (carbonic anhydrase 12): biochemical pActivity 4.31
- CA13 (carbonic anhydrase 13): biochemical pActivity 5.11
- CA14 (carbonic anhydrase 14): biochemical pActivity 5.14
- CA15: biochemical pActivity 4.72
- CA2 (carbonic anhydrase 2): biochemical pActivity 7.22
- CA3 (carbonic anhydrase 3): biochemical pActivity 5.42
- CA4 (carbonic anhydrase 4): biochemical pActivity 5.42
- CA5A (carbonic anhydrase 5A): biochemical pActivity 4.41
- CA5B (carbonic anhydrase 5B): biochemical pActivity 4.92
- CA6 (carbonic anhydrase 6): biochemical pActivity 4.91
- CA7 (carbonic anhydrase 7): biochemical pActivity 5.78
- CA9 (carbonic anhydrase 9): biochemical pActivity 4.26
- NTBBF1.1: biochemical pActivity 7.31
